Relations of Homo sapiens BOLA3 in curated interaction databases, through Pathway Commons

BOLA3 interacts with ABHD11 (BioGRID) [PMID 27499296]; ACP6 (BioGRID) [PMID 27499296]; BOLA1 (BioGRID) [PMID 26344197]; C1QBP (BioGRID) [PMID 27499296]; COQ6 (BioGRID) [PMID 27499296]; COQ7 (BioGRID) [PMID 27499296]; DDAH1 (BioGRID) [PMID 27499296]; DGLUCY (BioGRID) [PMID 27499296]; ECH1 (BioGRID) [PMID 27499296]; FAAP100 (BioGRID) [PMID 33961781]; FAHD2A (IntAct/BioGRID) [PMID 26186194, 28514442, 33961781]; FAHD2B (BioGRID) [PMID 33961781]; GLRX3 (IntAct/BioGRID) [PMID 32296183]; GLRX5 (IntAct/BioGRID) [PMID 26344197, 27499296, 27532772, 27532773, 30137089, 32296183]; HDAC6 (BioGRID) [PMID 33961781]; HEBP1 (BioGRID) [PMID 31536960]; HSD17B8 (BioGRID) [PMID 33961781]; INCA1 (IntAct/BioGRID) [PMID 32296183]; ISCA1 (BioGRID) [PMID 33961781]; KRT34 (IntAct/BioGRID) [PMID 32296183]; LILRA5 (BioGRID) [PMID 33961781]; MAGEA6 (IntAct/BioGRID) [PMID 32296183]; MALSU1 (BioGRID) [PMID 33961781]; MTPN (BioGRID) [PMID 33961781]; NDUFAF5 (BioGRID) [PMID 27499296].
BOLA3 interacts with NDUFS6 (BioGRID) [PMID 27499296]; NFU1 (IntAct) [PMID 27532772]; NIT1 (BioGRID) [PMID 27499296]; NRDC (BioGRID) [PMID 27499296]; NUDT6 (IntAct/BioGRID) [PMID 26186194, 28514442, 33961781]; PICK1 (IntAct/BioGRID) [PMID 32296183]; PITRM1 (BioGRID) [PMID 27499296]; RAB17 (IntAct/BioGRID) [PMID 32296183]; SDHAF3 (BioGRID) [PMID 27499296]; STXBP1 (BioGRID) [PMID 31536960]; TMEM192 (BioGRID) [PMID 33545068]; ZRANB1 (BioGRID) [PMID 35944360].
BOLA3 is affected by di-mu-sulfido-diiron(2+) (IntAct) [PMID 14681455, 22746225, 27532772, 32910989]; glutathione (IntAct) [PMID 14681455, 22746225, 27532772, 32910989].
BOLA3 is in a complex with GLRX5 (IntAct) [PMID 14681455, 22746225, 27532772, 32910989].